ZXDA (zinc finger X-linked duplicated A)
Homo sapiens, ChEA3 tissue library, pancreas

Content: genes co-expressed with the factor in samples of this tissue

Co-expressed genes (300):
KLHL11, FBXO30, ZBTB6, ZNF510, ZNF25, UBE2W, SP4, UBR3, FAM169A, ZNF81, BRAF, TMEM170B, SNIP1, ZRANB1, TMED8, TRIM23, ATF2, ZXDB, MIGA1, SNX13, EAF1, RNF180, KDM4C, TRPM7, FAM171B,
WDR47, GPRASP2, ZNF398, USP34, WDR7, SMU1, POLK, EXOC8, ZNF304, ATMIN, TIAM1, PLEKHF2, KLHDC10, RAB39A, CLOCK, WAPL, MID2, EFL1, TBK1, RLIM, ATF6, TTC21B, HIPK3, XPO4, MSANTD4,
SLC71A1, FBXL4, CEP120, SPAST, ZHX1, RAB3GAP1, TBCEL, XRN1, DMXL1, ZFR, ZFP28, SOS2, IBTK, CHUK, GPRASP3, AFTPH, LIG4, FBXL5, MTMR6, METTL14, MED13, ZC3H12C, GDAP1, NDUFS1, YTHDC2,
SAR1B, ZNF24, STX12, MAP3K2, CERKL, PDZD8, SUCO, ZNF407, ENPP2, THAP5, PGGT1B, JAKMIP2, HECTD2, BMAL1, KLHL15, NECAP1, GNPDA2, SPOPL, DNAJC27, CAPN7, MCM9, TTBK2, ARFGEF2, RGS22, DNAJC6,
DDX6, CDS2, ARHGEF12, CIPC, NANP, ERMAP, GPRASP1, EPC2, RANBP6, BLTP3B, PRKAR1A, GRIA2, VCPIP1, LIN7C, ZNF654, SLC30A9, ARMC2, ANKRD13C, LONRF2, GOLM2, PTK2, RAB3GAP2, PALS2, GRK3, RANBP2,
SLC25A32, TRAPPC8, FITM2, GCC1, ZNF658B, FRS2, TASOR, FAM135A, PJA2, PAFAH1B1, LYSMD3, POLR2M, RAB30, SNX25, BAG5, STAM2, NLGN1, RSBN1, CRNKL1, SRBD1, SLC25A12, MAP3K4, SOCS4, PHLPP2, SSR1,
UBE3A, SCAF8, RNF6, ZNF148, DYNC1I1, TMX4, ITPR1, PEG3, TMEM178B, EPB41L3, MAPK10, VPS13C, RNF150, EIF4B, RAB33B, PRKCE, ZBTB41, LPGAT1, SEMA3E, SDE2, CYB5D1, PRMT9, USP38, UHMK1, CYLD,
ZBTB21, ARPP19, SENP6, NOL4, SMAD4, TRPC1, SKIC3, ZZZ3, KCNIP1, BCL2L13, HEATR5B, RCAN3, SSX2IP, ARCN1, EPS15, SGSM1, ZNF484, EPB41L5, PPM1A, ECPAS, BRAP, VIRMA, FNIP1, ST7, RAB39B,
RP11-113D6.10, HAPSTR1, EXOC2, CPEB4, ARFGEF3, SAMTOR, TIGD6, ZNF507, PHF3, SERINC1, ASNSD1, MAPRE1, MTM1, TULP4, SPIRE1, NSUN3, ZNF14, RAVER2, APC, LNPEP, STXBP5L, ZNF624, ZNF134, CSNK1G1, UBQLN1,
SELENOI, STXBP5, RP11-717K11.2, HCFC2, ZFAND4, NRXN1, ZFYVE9, ATG2B, PCM1, CNTN1, MTMR7, AKAP11, TRIM37, RELCH, IPMK, MYNN, HMGCLL1, GPR75, SERINC3, CYP51A1, NAP1L5, ZNF709, ARMCX5, BLTP1, ELAPOR1,
USP25, NAP1L2, HIPK1, FOXN2, CNOT6L, CCDC126, COG3, FAM120B, RAPGEF6, SLC4A10, FGF12, ULK4, NR3C2, RAB22A, APPL1, AP1G1, ZMYND11, ASTN1, KCND3, NOXRED1, HS6ST3, MED23, FNDC3A, PAK3, AKT3,
DNAJC3, SLC9A6, PKIA, ABHD10, USP45, RC3H2, HTR1F, SS18, TMEM200A, PTPN11, ZNF658, PLPPR4, WDR20, PDK3, GALK2, RABL3, DENND6A, UNC79, TMOD2, ARK2N, RGS7, FYTTD1, ABTB3, RABEP1, ZFP3
